Organism: Canis lupus familiaris
Source: Gene Ontology annotations
Aspect: biological process
Evidence codes: IEA electronic annotation

Genes annotated directly (1):
- RFX6 (regulatory factor X6): involved in, IEA

GO term: pancreatic epsilon cell differentiation
The process in which relatively unspecialized cells acquire specialized structural and functional features of a pancreatic epsilon cell. A pancreatic epsilon cell is a cell in the pancreas that secretes ghrelin.
Identifier: GO:0090104
Synonyms: pancreatic E cell differentiation
Parent terms: is a enteroendocrine cell differentiation; part of endocrine pancreas development
